# PAX3 (paired box 3)

Organism: Homo sapiens
Source: ChEA3 tissue library, skin
Content: genes co-expressed with the factor in samples of this tissue

Co-expressed genes (300):
TRPM1, ALX1, MITF, TPCN2, LZTS1, MYO5A, MLPH, MLANA, IGSF11, CBX3P7, ZNF106, CABLES1, IRF4, BCHE, HSPA12A, SLC24A5, RENBP, PIR, TNFRSF14, P2RX7, PTPRJ, CRYL1, FMN1, TTYH2, ACCSL,
CAPN3, ROPN1B, FBXO7, QPCT, RASSF3, ITPKB, COL24A1, SOX10, NRG3, TBC1D16, HMG20B, GNG7, RXRG, PTPRM, GMPR, TDRD3, WDFY1, DSTYK, RRAGD, C10orf90, ST3GAL4, PLP1, FAM149A, ST8SIA6, ETV5,
ST3GAL6, PLXNC1, MMP17, KCNAB2, IL17D, ZNF704, CLCN7, STK32A, OCA2, CCDC154, TYR, GPR143, GPM6B, MCF2L, ABR, DIP2C, EDNRB, TRIB2, TRAK2, KAT2B, TDRD7, TMCC2, SGCD, TRIM63, ST3GAL5,
RAB27A, NSG1, CYP27A1, TYRP1, DIPK1C, BCAN, ASAH1, MFSD12, CMTM5, BACE2, GAPDHS, SLC23A2, CYGB, PRKD3, GPAT4, WDR81, FARP2, TUBB4A, MBP, SNX25, CTSF, MCOLN3, HPS4, SFTPC, LYST,
GALNTL6, FAM53B, SEPTIN4, ATP6V1B2, GPR37, SETDB2, ADAM23, GAS7, MYO10, MICAL1, SLC1A4, NLGN1, CHCHD6, GYG2, SLC5A10, SNCA, FGFBP2, SORT1, PLEKHA5, LGI3, DCT, RP11-145O15.2, RPSAP50, RP13-726E6.2, AKT3,
RP11-361A21.3, PCDH7, FOXD3, STX7, MC1R, CYP2U1, TRIM9, DISC1, RGS12, QPRT, PAG1, CRACD, GPNMB, KCNJ13, HSF4, SEMA4C, CDH19, AHCYL2, SGK3, MAP3K11, SLC18B1, C19orf12, CCDC50, CDK2, HACL2,
CPQ, INPP4B, DNAJC13, ACSS1, ACP5, LGI4, CHL1, CTXND1, TRPV2, CYB561A3, SLC45A2, SLITRK2, AMDHD2, LONP2, TBC1D7, TAMALIN, PHLPP1, MAD1L1, ARHGAP42, LHFPL3, MTURN, ADGRB3, ABCB5, PEPD, CHRM1,
MIMS2, TEKTIP1, MYO9B, AKAP19, LGALS3, CRTAC1, MXI1, HNMT, ATP10A, PRKCE, ARRB1, OSBPL9, GYPC, NRCAM, OSTM1, GREB1, BAHCC1, PAQR8, KIT, BCL2A1, NPM2, CFAP61, HPS5, ANK2, COL11A2,
H2AC20, VAT1, TBX2, HHATL, GNG2, ZEB2, S100B, PDLIM1P4, PEBP1, NCAM2, MYEF2, FOXO4, RNF144A, DMXL1, BEST1, ARHGEF11, ZC3H12C, CCN3, PMEL, ZNF749, WDR91, HMCN1, NFATC2, GAB4, PHACTR1,
ATP4B, ATRNL1, PRUNE2, EXTL1, ZC3H13, RP11-768G7.1, KCTD10P1, CORO2B, MGAT5B, F5, SGK1, PLEKHH1, SDCBP, TMEM204, TMEM229B, ZFYVE26, RP11-712L6.8, ANKS1A, RPA2P1, SLC6A15, SNX8, OR52I1, RAP1GAP, SHC4, LGALS3BP,
FSCB, RP11-521A24.1, APH1B, CREBL2, RPL39P29, BMF, RAB32, PRDM7, HPCAL1, DUSP4, MSC, ASPA, GLMP, SLC7A15P, AC103564.6, STAT5A, DNAJA4, MDGA2, PPP1R37, STXBP1, ARHGAP31, GPR137B, METTL9, TEX101, SLC9B1P4,
FAM27E2, GUCY2GP, AC005178.1, GJA3, IGHVIII-20-2, RP11-118M12.2, OR2B8, SLC22A24, TRIM2, RP11-955H22.4, CLUHP8, OSBPL1A, RP11-109E12.4, RP11-505P4.5, GCNT2, OR51A9P, RP11-640A1.4, ADAM24P, HLA-S, SIGLEC21P, AP000567.27, DUX4L17, OR4A2P, MTND1P5, OR5AC4P
